CSAG3 (Homo sapiens): relations recorded in curated interaction databases

CSAG3 interacts with ACTG2 (IntAct) [PMID 32761762]; ANXA2 (IntAct) [PMID 32761762]; ATP5F1B (IntAct) [PMID 32761762]; ATP6V1B2 (IntAct) [PMID 32761762]; BAG6 (IntAct) [PMID 32761762]; CAMK2D (IntAct) [PMID 32761762]; CCT3 (IntAct) [PMID 32761762]; CPNE1 (IntAct) [PMID 32761762]; CPNE3 (IntAct) [PMID 32761762]; CPNE6 (IntAct) [PMID 32761762]; CPNE7 (IntAct) [PMID 32761762]; CPNE8 (IntAct) [PMID 32761762]; CPSF1 (IntAct) [PMID 32761762]; CT47A1 (IntAct) [PMID 32761762]; CT47A10 (IntAct) [PMID 32761762]; CT47A11 (IntAct) [PMID 32761762]; CT47A12 (IntAct) [PMID 32761762]; CT47A2 (IntAct) [PMID 32761762]; CT47A3 (IntAct) [PMID 32761762]; CT47A4 (IntAct) [PMID 32761762]; CT47A5 (IntAct) [PMID 32761762]; CT47A6 (IntAct) [PMID 32761762]; CT47A7 (IntAct) [PMID 32761762]; CT47A8 (IntAct) [PMID 32761762]; CT47A9 (IntAct) [PMID 32761762].
CSAG3 interacts with CTPS1 (IntAct) [PMID 32761762]; DDB1 (IntAct) [PMID 32761762]; DDX1 (IntAct) [PMID 32761762]; DDX41 (IntAct) [PMID 32761762]; DNAJA1 (IntAct) [PMID 32761762]; DNPEP (IntAct) [PMID 32761762]; DOCK7 (IntAct) [PMID 32761762]; DOCK8 (IntAct) [PMID 32761762]; DST (IntAct) [PMID 32761762]; DYNC1H1 (IntAct) [PMID 32761762]; EEF1A1 (IntAct) [PMID 32761762]; EFTUD2 (IntAct) [PMID 32761762]; FBXO21 (IntAct) [PMID 32761762]; FUS (IntAct) [PMID 32761762]; G6PD (IntAct) [PMID 32761762]; GIGYF2 (IntAct) [PMID 32761762]; HNRNPD (IntAct) [PMID 32761762]; HSPD1 (IntAct) [PMID 32761762]; IDH1 (IntAct) [PMID 32761762]; IGKV3-20 (IntAct) [PMID 32761762]; IGLC2 (IntAct) [PMID 32761762]; IGLC3 (IntAct) [PMID 32761762]; IPO7 (IntAct) [PMID 32761762]; IPO9 (IntAct) [PMID 32761762]; IQGAP1 (IntAct) [PMID 32761762].
CSAG3 interacts with IQGAP2 (IntAct) [PMID 32761762]; IRS4 (IntAct) [PMID 32761762]; ISYNA1 (IntAct) [PMID 32761762]; KIF5B (IntAct) [PMID 32761762]; KIF5C (IntAct) [PMID 32761762]; LANCL1 (IntAct) [PMID 32761762]; LRCH2 (IntAct) [PMID 32761762]; MAN2C1 (IntAct) [PMID 32761762]; MAPK3 (IntAct) [PMID 32761762]; MATR3 (IntAct) [PMID 32761762]; MCM2 (IntAct) [PMID 32761762]; MRPS27 (IntAct) [PMID 32761762]; MYO1B (IntAct) [PMID 32761762]; NID1 (IntAct) [PMID 32761762]; PJA1 (BioGRID) [PMID 21461837]; POLRMT (IntAct) [PMID 32761762]; PPP2R1A (IntAct) [PMID 32761762]; PPP2R2A (IntAct) [PMID 32761762]; PPP3R1 (IntAct) [PMID 32761762]; PRDX1 (IntAct) [PMID 32761762]; PRPF8 (IntAct) [PMID 32761762]; PRPS1 (IntAct) [PMID 32761762]; PRPS2 (IntAct) [PMID 32761762]; PSMD2 (IntAct) [PMID 32761762]; PUF60 (IntAct) [PMID 32761762].
CSAG3 interacts with RANBP2 (IntAct) [PMID 32761762]; RPL11 (IntAct) [PMID 32761762]; RPS10 (IntAct) [PMID 32761762]; RPS19 (IntAct) [PMID 32761762]; RPS20 (IntAct) [PMID 32761762]; RPS3A (IntAct) [PMID 32761762]; RPS4X (IntAct) [PMID 32761762]; RPS7 (IntAct) [PMID 32761762]; RUVBL1 (IntAct) [PMID 32761762]; SF3B2 (IntAct) [PMID 32761762]; SF3B3 (IntAct) [PMID 32761762]; SIRT1 (IntAct) [PMID 32761762]; SLC25A4 (IntAct) [PMID 32761762]; SMARCC1 (IntAct) [PMID 32761762]; SMARCC2 (IntAct) [PMID 32761762]; SNRNP200 (IntAct) [PMID 32761762]; SPANXA1 (IntAct) [PMID 32761762]; SPANXA2 (IntAct) [PMID 32761762]; SPANXB1 (IntAct) [PMID 32761762]; SPANXD (IntAct) [PMID 32761762]; SPANXN4 (IntAct) [PMID 32761762]; ST13 (IntAct) [PMID 32761762]; TESC (IntAct) [PMID 32761762]; TNPO3 (IntAct) [PMID 32761762]; TNRC6B (IntAct) [PMID 32761762].
CSAG3 interacts with TP53 (IntAct) [PMID 32761762]; UBR4 (IntAct) [PMID 32761762]; UBR5 (IntAct) [PMID 32761762]; UGP2 (IntAct) [PMID 32761762]; VCL (IntAct) [PMID 32761762]; XPO1 (IntAct) [PMID 32761762]; XPO7 (IntAct) [PMID 32761762]; YBX1 (IntAct) [PMID 32761762]; YWHAE (IntAct) [PMID 32761762].